# LINC02217

Organism: Homo sapiens
Source: Enrichr library lncHUB lncRNA Co-Expression
Set type: genes whose expression correlates most with the named gene across public RNA-seq samples
Resource: https://amp.pharm.mssm.edu/lnchub/

Genes (100):
CYP46A1 CHD5 KCNJ4 HPCAL4 MCHR2 PRKCG SLC17A7 TTC9B HTR2A CACNG3 SNAP91 SLC1A2 NAPB SNCB SNAP25 MAST3 RTN1 DNAJC6 RAB3A MAP1A CELF5 PHF24 TMEM151B TAFA1 SH3GL2
CNKSR2 SYN2 CALM3 HTR5A GRIN2B TBR1 NRGN FRMPD4 PACSIN1 SYT16 KIAA0513 BRSK1 DIRAS2 SCN8A AK5 CACNG8 ATP6V1G2 SVOP RAPGEF4 SYN1 CPNE6 VSNL1 PRRT2 SLC4A10 SLC6A7
DNM1 TPPP CREG2 CAMK2A OR8D4 GRIN1 DLG4 KCNJ9 NCDN KCNV1 ARHGDIG PNMA8C PTPN5 BSN PHYHIP PRKAR1B RBFOX1 ERC2 POU2AF2 STX1B KIF5A CA11 SLC12A5 SMIM43 GRM3
DLG2 RFPL1 MYT1L CHN1 FBXL16 C11orf87 DDN CCK CAMKV CABP1 PRRT1 GABRA4 NEUROD6 JPH3 HIPK4 SCN2B SCN2A KCNS2 GNG3 SULT4A1 ATP2B2 SV2B ADAM11 ELMOD1 KCNA2
